Organism: Homo sapiens
Source: Probes & Drugs

Targets (9):
- ALDH1A1 (aldehyde dehydrogenase 1 family member A1): biochemical pActivity 4.65
- AMPC: biochemical pActivity 4.0
- HSD17B10 (hydroxysteroid 17-beta dehydrogenase 10): biochemical pActivity 4.45
- HTT (huntingtin): biochemical pActivity 4.5
- IMPA1 (inositol monophosphatase 1): biochemical pActivity 4.55
- KDM4E (lysine demethylase 4E): biochemical pActivity 4.4
- KMT2A (lysine methyltransferase 2A): biochemical pActivity 4.85
- LMNA (lamin A/C): biochemical pActivity 8.4
- MEN1 (menin 1): biochemical pActivity 4.85

Compound: PD232973
